calcitonin family receptor activity
Macaca mulatta, Gene Ontology annotations

Combining with any member of the calcitonin family (e.g. adrenomedullin, adrenomedullin 2 (intermedin), amylin, calcitonin and calcitonin gene-related peptides (CGRPs)) to initiate a change in cell activity.

Identifier: GO:0097642
Parent terms: is a G protein-coupled peptide receptor activity
Child terms with annotated genes: adrenomedullin receptor activity (3); calcitonin gene-related peptide receptor activity (3); calcitonin receptor activity (2); amylin receptor activity (3)
Aspect: molecular function
Evidence codes: IEA electronic annotation

Genes annotated directly (1):
- CALCR (calcitonin receptor): enables, IEA

Further genes annotated to more specific terms (4):
CALCRL RAMP1 RAMP2 RAMP3
